# GOBP_RRNA_PROCESSING

Organism: Mus musculus
Source: MSigDB 2026.2.Mm, GO biological process

rRNA processing

Members (200):
Mtrex, Rrp1, Fdxacb1, Rnasel, Tbl3, Wdr36, Sbds, Pes1, Rrp9, Wdr18, Rpl14, Mrm2, Pak1ip1, Rexo5, Mak16, Ythdf2, Heatr1, Nol11, Pin4, Ddx54, Nol10, Ppan, Nop14, Rps21, Sirt7,
Imp3, Pelp1, Eri3, Rexo4, Gtpbp4, Hnrnpm, Rpl7l1, Rps13, Eri1, Utp14a, Rpl27, Rexo1, Lsm6, Rpl11, Ddx55, Gtf2h5, Tfb2m, Utp6, Nsun2, Las1l, Nol7, Utp11, Wdr12, Nol9, Rrp36,
Rpl35, Rps14, C1d, Rps16, Exosc9, Aatf, Wdr75, Bysl, Riok3, Zcchc4, Dcaf13, Npm1, Nhp2, Dicer1, Myef2, Npm3, Rps6, Usp36, Fbl, Rbm34, Mrm1, Mettl15, Rrp1b, Rpl37, Ncl,
Snu13, Ybey, Pwp1, Mrto4, Ddx49, Nop2, Rpl7, Nop53, Riok1, Znhit6, Rpf1, Rpusd3, Pih1d1, Exosc2, Rps27l, Mphosph10, Pop5, Tfb1m, Nop10, Exosc1, Naf1, Nsun5, Nvl, Ngdn, Emg1,
Rpusd4, Rmrp, Mrm3, Gemin4, Lyar, Bop1, Urb1, Exosc4, Noc4l, Rbfa, Utp20, Wdr43, Fcf1, Rcl1, Rrp7a, Gar1, Rps15, Rps24, Trmt112, Dkc1, Rpl35a, Kat2b, Nol6, Drosha, Rps7,
Tsr3, Rpf2, Rps17, Bud23, Rps25, Ddx27, Nol8, Ftsj3, Dis3, Nop9, Nsun4, Mettl5, Mterf4, Myg1, Spout1, Nsun6, Ddx52, Exosc10, Exosc7, Ercc2, Kri1, Pop4, Sde2, Ddx47, Tsr2,
Utp3, Wdr46, Nsa2, Nat10, Ddx18, Imp4, Rpl5, Rpl7a, Utp14b, Fbll1, Prkdc, Abt1, Rpusd2, Znhit3, Utp15, Exosc3, Tsr1, Utp25, Brix1, Nudt16, Esf1, Utp4, Pwp2, Ebna1bp2, Utp18,
Slx9, Srfbp1, Nob1, Riok2, Sart1, Rps28, Rps19, Rpusd1, Wdr3, Mettl18, Utp23, Wdr74, Dimt1, Eri2, Wdr55, Rrs1, Pdcd11, Rpp40, Ddx10, Pih1d2, Eif6, Rrp15, Rps27, Exosc8, Mphosph6

Exact source: GO:0006364
